hyperosmotic salinity response
Homo sapiens, miEAA, miRPathDB GO Biological process mature

microRNAs (2):
hsa-miR-100-5p, hsa-miR-29a-3p
